# ERCC4-ERCC1 complex

Organism: Gallus gallus
Source: Gene Ontology annotations
Aspect: cellular component
Evidence codes: IEA electronic annotation

A heterodimeric nucleotide-excision repair complex that has endonuclease activity specific for bubble structures characteristic of certain DNA lesions. The subunits are known as XPF/ERCC4 and ERCC1 in mammals, and Rad1p and Rad10p in S. cerevisiae.

Genes annotated directly (2):
- ERCC4 (ERCC excision repair 4, endonuclease catalytic subunit): part of, IEA
- SLX4 (SLX4 structure-specific endonuclease subunit homolog): colocalizes with, IEA

Identifier: GO:0070522
Synonyms: Rad1-Rad10 complex; XPF-ERCC1 complex
Parent terms: is a nucleotide-excision repair complex
